Organism: Bos taurus
Source: Gene Ontology annotations
Aspect: biological process
Evidence codes: IEA electronic annotation; ISS sequence or structural similarity

Genes annotated directly (2):
- NR1D1 (nuclear receptor subfamily 1 group D member 1): involved in, ISS
- LDLR (low density lipoprotein receptor): involved in, IEA

GO term: negative regulation of astrocyte activation
Any process that decreases the frequency, rate or extent of astrocyte activation.
Identifier: GO:0061889
Parent terms: is a negative regulation of astrocyte differentiation; is a negative regulation of cell activation; is a regulation of astrocyte activation; is a negative regulation of neuroinflammatory response
Regulates: negatively regulates astrocyte activation
